# NR1D2 (nuclear receptor subfamily 1 group D member 2)

Organism: Homo sapiens
Source: ChEA3 tissue library, muscle
Content: genes co-expressed with the factor in samples of this tissue

Co-expressed genes (300):
PPM1A, PPP2R3A, PPP1R3A, ZBTB44, PYGO1, APPL1, DPP8, TXLNB, SOS2, ZYG11B, KLHL31, PCMTD1, ANO5, NR3C2, PRKAA2, USP13, RPS6KA3, UBR3, CPEB3, USP25, CUL5, RMND5A, KPNA4, EXOC6, LMOD2,
SAR1B, PTPN4, KAT2B, ATP8A1, VWA8, RNF144B, KIAA0408, MIA2, KIF1B, ESR1, GCFC2, AC013461.1, USO1, CLASP2, PLCL2, MYPN, SLC49A4, USP24, ASB14, PHTF2, TNKS2, ZNF41, NAA50, FBXO40, SIX4,
CIPC, ZNF25, NEU3, MTMR10, PATJ, NAA30, SLC7A2, ASB11, TRDN, TAPT1, LRRC2, SPPL2A, ZFYVE9, NDUFS1, REV1, SESN1, TDRD3, MYOT, CAB39, MBNL1, B3GALNT2, ZXDA, UBE2G1, FAM185A, TMLHE,
USF3, GHR, BOLL, TCAIM, CCSER2, FBXW7, ENAM, ITGB6, LMOD3, USP38, KPNA3, MPP7, CMYA5, PRKCQ, MYBPC1, MYOM2, PLCL1, UBR2, PCBD2, DTNA, PKIA, MTUS1, RCOR3, RBL1, LIMCH1,
UBE3A, CLPX, TBX15, AMPD1, HECTD1, THRB, KLHL24, CUL4A, SLCO5A1, FXR1, SP4, KBTBD2, KLHL27, TMEM38B, FYTTD1, IDE, DDI2, FBXO3, LGALSL, PER3, MRPS30, BICRAL, SFMBT1, PAIP2B, NRAP,
ATP1A2, AQP4, BTBD1, ZNF33A, PDE4DIP, CACNA2D1, NXPE3, KIAA0232, FBXL17, AGL, ATG14, C1orf21, HSDL2, EPM2A, TBC1D4, CA3, LRRC39, GPD1L, CFL2, RRAGD, FBXO34, NEK10, FSD2, DENND2C, NEB,
FILIP1L, SNX13, CDKAL1, USP47, GUF1, ZFP3, KBTBD12, ANKRD39, PCM1, PDLIM3, WWP1, TMCC1, TPM3, RABEP1, FHIP1A, SIM1, F8, ADCY2, FHL1, FAF1, BCL2, DAPK2, USP15, GPHN, HLF,
DCAF6, KLHL8, SYNJ2BP, EYA4, KLHDC1, EGF, SATB1, CEP85, ASB8, CASQ1, PDIK1L, PPP6C, BKGD, TMEM170B, CNBP, PDP1, CACNA1S, COQ7, ART3, ABCB4, FGGY, CLCN4, KLHL41, PPARA, DIS3L,
DTWD2, CEP68, HSF2, VEZF1, PDE7A, PTGR3, FAM13C, PPP3CC, OMA1, ZNF181, SOX6, SLC9A2, AMY2B, PLA2G4C, PRKG1, XK, ENPP4, SMARCA2, PHKB, MTMR3, ASB15, OXR1, ZC3H6, ASB4, CCDC43,
SGCG, HERC1, FEM1A, RP11-345K20.2, CLIC5, AGTPBP1, OSBPL11, JAK2, AKAP19, HOMER2, CNOT4, RBFOX1, ZNF680, HBS1L, CLIP1, TENT5C, KCNJ2, CNST, AUH, ROCK2, ETFBKMT, CACNA2D3, GTF2IRD2B, PPP1R3C, RP11-766F14.2,
ETFDH, SLC8A3, EXOC4, C14orf39, ANKRD40, FAABTP, ADRB2, DNAJC16, EGLN1, LYRM7, IKZF2, CSDE1, ACAT1, FSD1L, FOXN3, FAN1, TTC21B, RPP14, COX15, RAB21, MID2, PHKA1, ELF2, KALRN, SVIL,
FOXJ3, RASGRP3, LRRC30, CLASP1, BBS2, PFKM, TOGARAM1, GPBP1L1, EPHB1, KIF13A, DDX59, BRD10, NT5C3A, MAP2K6, RHOBTB1, JPH1, PRKAR2A, GIN1, VSIG10, LRPPRC, ABCA5, ARHGEF6, LONRF2, TRMT2B, ACADL
